Organism: Gallus gallus
Source: Gene Ontology annotations
Aspect: biological process
Evidence codes: IBA biological aspect of ancestor; IDA direct assay; IEA electronic annotation; IMP mutant phenotype

Genes annotated directly (6):
- A0A8V1A6N8: involved in, IEA
- CATH1 (cathelicidin 1): involved in, IMP PMID:16326712; IMP PMID:17229147; IBA; IEA
- CATH2 (cathelicidin 2): involved in, IDA PMID:16326712; IMP PMID:16326712; IBA; IEA
- CATH3 (cathelicidin 3): involved in, IMP PMID:17229147; IBA; IEA
- GAPDH (glyceraldehyde-3-phosphate dehydrogenase): involved in, IEA
- TF (transferrin (ovotransferrin)): involved in, IEA

Genes annotated directly: involved in, IBA (18):
HIST1H2B5L, H2BC35, CXCL13L3, IL8L1, H2B-VII, HRG, CCLI8, CCLL33, CATHB1, CCL31, CCL30B, H2BC38, CXCL13, IL8L2, H2B-I, CCL29, GNLY, CX3CL1

GO term: antimicrobial humoral immune response mediated by antimicrobial peptide
An immune response against microbes mediated by anti-microbial peptides in body fluid.
Identifier: GO:0061844
Synonyms: antimicrobial peptide-mediated antimicrobial humoral response
Parent terms: is a antimicrobial humoral response
